Set: MP_INCREASED_CIRCULATING_LDL_CHOLESTEROL_LEVEL
Species: Mus musculus
Database: MSigDB 2026.2.Mm, Mammalian Phenotype Ontology
Description: greater amount in the blood of the lipoprotein:cholesterol complex that transports cholesterol out of the arteries and around the body, for use by various tissues in normal bodily functions
Exact source: MP:0000182

Members (79):
- Acsm3 (acyl-CoA synthetase medium-chain family member 3)
- Ak4 (adenylate kinase 4)
- Ampd2 (adenosine monophosphate deaminase 2)
- Ap2a2 (adaptor-related protein complex 2, alpha 2 subunit)
- Apob (apolipoprotein B)
- Apobec1 (apolipoprotein B mRNA editing enzyme, catalytic polypeptide 1)
- Apoe (apolipoprotein E)
- Bbs4 (Bardet-Biedl syndrome 4)
- Bmal1 (basic helix-loop-helix ARNT like 1)
- Ccdc77 (coiled-coil domain containing 77)
- Cdca8 (cell division cycle associated 8)
- Cebpa (CCAAT/enhancer binding protein alpha)
- Cmklr2 (chemerin chemokine-like receptor 2)
- Col6a3 (collagen, type VI, alpha 3)
- Cpe (carboxypeptidase E)
- Csnk1g3 (casein kinase 1, gamma 3)
- Cspg4 (chondroitin sulfate proteoglycan 4)
- Ct45a (cancer/testis antigen 45)
- Dars2 (aspartyl-tRNA synthetase 2 (mitochondrial))
- Duoxa2 (dual oxidase maturation factor 2)
- Echdc1 (enoyl Coenzyme A hydratase domain containing 1)
- Ehmt1 (euchromatic histone methyltransferase 1)
- Eps15 (EGFR pathway substrate 15)
- Ffar4 (free fatty acid receptor 4)
- Fgd4 (FYVE, RhoGEF and PH domain containing 4)
- Flvcr2 (feline leukemia virus subgroup C cellular receptor 2)
- Galnt11 (polypeptide N-acetylgalactosaminyltransferase 11)
- Gcgr (glucagon receptor)
- Glra4 (glycine receptor, alpha 4 subunit)
- Gm20646 (predicted gene 20646)
- Gpr12 (G-protein coupled receptor 12)
- Gt(ROSA)26Sor (gene trap ROSA 26, Philippe Soriano)
- Irgm1 (immunity-related GTPase family M member 1)
- Kcne3 (potassium voltage-gated channel, Isk-related subfamily, gene 3)
- Kif13b (kinesin family member 13B)
- Lama5 (laminin, alpha 5)
- Lcn2 (lipocalin 2)
- Ldlr (low density lipoprotein receptor)
- Ldlrap1 (low density lipoprotein receptor adaptor protein 1)
- Lep (leptin)
- Lepr (leptin receptor)
- Lipa (lipase A, lysosomal acid type)
- Lmna (lamin A)
- Lrp6 (low density lipoprotein receptor-related protein 6)
- Mbtps1 (membrane-bound transcription factor peptidase, site 1)
- Mecp2 (methyl CpG binding protein 2)
- Mtor (mechanistic target of rapamycin kinase)
- Nos3 (nitric oxide synthase 3, endothelial cell)
- Nr0b1 (nuclear receptor subfamily 0, group B, member 1)
- Nr1d1 (nuclear receptor subfamily 1, group D, member 1)
- Nr1h3 (nuclear receptor subfamily 1, group H, member 3)
- Orm2 (orosomucoid 2)
- Oxtr (oxytocin receptor)
- Pdzk1 (PDZ domain containing 1)
- Phf8 (PHD finger protein 8)
- Pitpnc1 (phosphatidylinositol transfer protein, cytoplasmic 1)
- Pltp (phospholipid transfer protein)
- Pon1 (paraoxonase 1)
- Pon3 (paraoxonase 3)
- Prlhr (prolactin releasing hormone receptor)
- Reg3g (regenerating islet-derived 3 gamma)
- Rnf145 (ring finger protein 145)
- Samd4 (sterile alpha motif domain containing 4)
- Scarb1 (scavenger receptor class B, member 1)
- Scp2 (sterol carrier protein 2, liver)
- Serpina12 (serine (or cysteine) peptidase inhibitor, clade A (alpha-1 antiproteinase, antitrypsin), member 12)
- Sirt3 (sirtuin 3)
- Slc2a8 (solute carrier family 2, (facilitated glucose transporter), member 8)
- Slc3a1 (solute carrier family 3, member 1)
- Smyd2 (SET and MYND domain containing 2)
- Snx8 (sorting nexin 8)
- Tchp (trichoplein, keratin filament binding)
- Tecr (trans-2,3-enoyl-CoA reductase)
- Tm9sf4 (transmembrane 9 superfamily member 4)
- Tmem163 (transmembrane protein 163)
- Tmem205 (transmembrane protein 205)
- Trappc9 (trafficking protein particle complex 9)
- Uox (urate oxidase)
- Usp11 (ubiquitin specific peptidase 11)
